Organism: Homo sapiens
Source: Enrichr library Tabula Sapiens
Set type: marker genes of a cell type
Resource: https://tabula-sapiens-portal.ds.czbiohub.org/

Genes (100):
- MT-ND3 (mitochondrially encoded NADH dehydrogenase 3)
- RPL37A (ribosomal protein L37a)
- RPS28 (ribosomal protein S28)
- RPS2 (ribosomal protein S2)
- TXNIP (thioredoxin interacting protein)
- RPL35A (ribosomal protein L35a)
- RPL19 (ribosomal protein L19)
- HLA-E (major histocompatibility complex, class I, E)
- RPL9 (ribosomal protein L9)
- JUN (Jun proto-oncogene, AP-1 transcription factor subunit)
- ZFP36L2 (ZFP36 like 2 zinc finger CCCH-type)
- CCL5 (C-C motif chemokine ligand 5)
- TPT1 (tumor protein, translationally-controlled 1)
- ZFP36 (ZFP36 zinc finger CCCH-type)
- RPL7A (ribosomal protein L7a)
- RPL13A (ribosomal protein L13a)
- SRGN (serglycin)
- KLRD1 (killer cell lectin like receptor D1)
- RPL34 (ribosomal protein L34)
- RPL15 (ribosomal protein L15)
- TMSB4X (thymosin beta 4 X-linked)
- RPS4X (ribosomal protein S4 X-linked)
- EIF1 (eukaryotic translation initiation factor 1)
- RPS8 (ribosomal protein S8)
- RPL32 (ribosomal protein L32)
- RPL37 (ribosomal protein L37)
- PTMA (prothymosin alpha)
- EEF1A1 (eukaryotic translation elongation factor 1 alpha 1)
- HLA-A (major histocompatibility complex, class I, A)
- RPL14 (ribosomal protein L14)
- HSP90AA1 (heat shock protein 90 alpha family class A member 1)
- RPL28 (ribosomal protein L28)
- RPL39 (ribosomal protein L39)
- RACK1 (receptor for activated C kinase 1)
- RPL10A (ribosomal protein L10a)
- RPS14 (ribosomal protein S14)
- RPS9 (ribosomal protein S9)
- DUSP2 (dual specificity phosphatase 2)
- RPS15 (ribosomal protein S15)
- RPS19 (ribosomal protein S19)
- RPL12 (ribosomal protein L12)
- RPL26 (ribosomal protein L26)
- RPL41 (ribosomal protein L41)
- HLA-C (major histocompatibility complex, class I, C)
- RPS23 (ribosomal protein S23)
- FAU (FAU ubiquitin like and ribosomal protein S30 fusion)
- RPL3 (ribosomal protein L3)
- MT-CO2 (mitochondrially encoded cytochrome c oxidase II)
- RPS21 (ribosomal protein S21)
- RPS29 (ribosomal protein S29)
- RPS18 (ribosomal protein S18)
- RPS6 (ribosomal protein S6)
- RPS27 (ribosomal protein S27)
- AREG (amphiregulin)
- MT-ND1 (mitochondrially encoded NADH dehydrogenase 1)
- RPS3 (ribosomal protein S3)
- DDX5 (DEAD-box helicase 5)
- RPL29 (ribosomal protein L29)
- MT-CO3 (mitochondrially encoded cytochrome c oxidase III)
- RPLP2 (ribosomal protein lateral stalk subunit P2)
- CCL3 (C-C motif chemokine ligand 3)
- FTL (ferritin light chain)
- TMSB10 (thymosin beta 10)
- RPL23A (ribosomal protein L23a)
- NKG7 (natural killer cell granule protein 7)
- RPL11 (ribosomal protein L11)
- GNLY (granulysin)
- RPL18 (ribosomal protein L18)
- MT-ATP6 (mitochondrially encoded ATP synthase 6)
- RPSA (ribosomal protein SA)
- RPS13 (ribosomal protein S13)
- RPS27A (ribosomal protein S27a)
- H3-3B (H3.3 histone B)
- NFKBIA (NFKB inhibitor alpha)
- TSC22D3 (TSC22 domain family member 3)
- MT-CYB (mitochondrially encoded cytochrome b)
- B2M (beta-2-microglobulin)
- CCL4 (C-C motif chemokine ligand 4)
- RPS7 (ribosomal protein S7)
- BTG1 (BTG anti-proliferation factor 1)
- RPL21 (ribosomal protein L21)
- HLA-B (major histocompatibility complex, class I, B)
- RPL18A (ribosomal protein L18a)
- RPL5 (ribosomal protein L5)
- FOS (Fos proto-oncogene, AP-1 transcription factor subunit)
- RPS15A (ribosomal protein S15a)
- RPL6 (ribosomal protein L6)
- CXCR4 (C-X-C motif chemokine receptor 4)
- KLF2 (KLF transcription factor 2)
- RPL30 (ribosomal protein L30)
- RPS26 (ribosomal protein S26)
- RPL36 (ribosomal protein L36)
- MT-CO1 (mitochondrially encoded cytochrome c oxidase I)
- RPS3A (ribosomal protein S3A)
- RPS24 (ribosomal protein S24)
- JUND (JunD proto-oncogene, AP-1 transcription factor subunit)
- CD69 (CD69 molecule)
- MT-ND4 (mitochondrially encoded NADH dehydrogenase 4)
- RPLP1 (ribosomal protein lateral stalk subunit P1)
- IL7R (interleukin 7 receptor)

Gene set: Lymph Node-mature Nk T Cell
